Organism: Homo sapiens
Source: Enrichr library CellMarker Augmented 2021
Set type: marker genes of a cell type
Resource: http://biocc.hrbmu.edu.cn/CellMarker/

Genes (100):
ACAP1, BIN2, BTLA, C16orf54, CCL5, CCR4, CCR6, CCR7, CD2, CD226, CD247, CD28, CD3D, CD3E, CD3G, CD40LG, CD48, CD5, CD52, CD6, CD96, CLEC2D, CTLA4, CTSW, CXCR3,
CYTIP, FASLG, FCRL3, GBP5, GNLY, GPR171, GPR174, GPR18, GPR65, GRAP2, GVINP1, GZMH, GZMK, ICOS, IKZF3, IL12RB1, IL2RA, IL2RG, ITGAL, ITK, JAML, KLRB1, LAT, LAX1, LCK,
LTB, LY9, MYO1G, NCR3, NLRC3, P2RY10, PRF1, PTPRC, PYHIN1, RHOH, SCML4, SELL, SH2D1A, SIRPG, SIT1, SLA2, SLAMF1, SLAMF6, SNX20, TAGAP, TBX21, THEMIS, TIGIT, TNFSF8, TRAC,
TRAF3IP3, TRAT1, TRAV12-1, TRAV12-2, TRAV12-3, TRAV13-1, TRAV14DV4, TRAV17, TRAV21, TRAV26-1, TRAV4, TRAV8-2, TRAV8-6, TRAV9-2, TRBC1, TRBV19, TRBV2, TRBV29-1, TRBV3-1, TRBV5-1, TRBV7-2, UBASH3A, ZBP1, ZC3H12D, ZNF831

Gene set: T Helper cell:Bone Marrow
